Organism: Xenopus tropicalis
Source: Gene Ontology annotations
Aspect: biological process
Evidence codes: IBA biological aspect of ancestor

Genes annotated directly (1):
- ubxn1 (UBX domain protein 1): involved in, IBA

GO term: negative regulation of protein K48-linked deubiquitination
Any process that stops, prevents or reduces the frequency, rate or extent of protein K48-linked deubiquitination.
Identifier: GO:1903094
Synonyms: down regulation of protein K48-linked deubiquitination; down-regulation of protein K48-linked deubiquitination; downregulation of protein K48-linked deubiquitination
Parent terms: is a negative regulation of protein deubiquitination; is a regulation of protein K48-linked deubiquitination
Regulates: negatively regulates protein K48-linked deubiquitination
